Set: MP_INCREASED_VASOCONSTRICTION
Species: Mus musculus
Database: MSigDB 2026.2.Mm, Mammalian Phenotype Ontology
Description: greater ability to constrict the nonstriated, involuntary muscle tissue of the blood vessels
Exact source: MP:0003025

Members (22):
- Agtr2 (angiotensin II receptor, type 2)
- Apex1 (apurinic/apyrimidinic endonuclease 1)
- Appl1 (adaptor protein, phosphotyrosine interaction, PH domain and leucine zipper containing 1)
- Arhgap42 (Rho GTPase activating protein 42)
- Bmal1 (basic helix-loop-helix ARNT like 1)
- Bmpr2 (bone morphogenetic protein receptor type 2)
- Cacna1h (calcium channel, voltage-dependent, T type, alpha 1H subunit)
- Col3a1 (collagen, type III, alpha 1)
- Cul3 (cullin 3)
- Cyp2j5 (cytochrome P450, family 2, subfamily j, polypeptide 5)
- Ddah1 (dimethylarginine dimethylaminohydrolase 1)
- Esr2 (estrogen receptor 2 (beta))
- Hprt1 (hypoxanthine phosphoribosyltransferase 1)
- Il10 (interleukin 10)
- Kcnmb1 (potassium large conductance calcium-activated channel, subfamily M, beta member 1)
- Lepr (leptin receptor)
- Nos3 (nitric oxide synthase 3, endothelial cell)
- Or51e1 (olfactory receptor family 51 subfamily E member 1)
- Pdc (phosducin)
- Ptger2 (prostaglandin E receptor 2 (subtype EP2))
- Rgs2 (regulator of G-protein signaling 2)
- Trpc6 (transient receptor potential cation channel, subfamily C, member 6)
